# translation release factor complex

Organism: Mus musculus
Source: Gene Ontology annotations
Aspect: cellular component
Evidence codes: IBA biological aspect of ancestor; IEA electronic annotation; ISO sequence orthology; ISS sequence or structural similarity

A heterodimeric complex involved in the release of a nascent polypeptide chain from a ribosome.

Genes annotated directly (3):
- Etf1 (eukaryotic translation termination factor 1): part of, IBA; IEA; ISS; ISO
- Gspt1 (G1 to S phase transition 1): part of, IBA; IEA; ISO
- Gspt2 (G1 to S phase transition 2): part of, IBA; IEA; ISS; ISO

Identifier: GO:0018444
Synonyms: eukaryotic peptide chain release factor
Parent terms: is a protein-containing complex; part of cytoplasm
